Organism: Homo sapiens
Source: Enrichr library GeDiPNet 2023
Set type: genes associated with a disease
Resource: http://gedipnet.bicnirrh.res.in/

Genes (10):
- ARHGEF18 (Rho/Rac guanine nucleotide exchange factor 18)
- HLA-A (major histocompatibility complex, class I, A)
- NDP (norrin cystine knot growth factor NDP)
- NOD2 (nucleotide binding oligomerization domain containing 2)
- PDE6G (phosphodiesterase 6G)
- PRPH2 (peripherin 2)
- RDH5 (retinol dehydrogenase 5)
- RHO (rhodopsin)
- RLBP1 (retinaldehyde binding protein 1)
- VEGFA (vascular endothelial growth factor A)

Gene list: Cystoid Macular Edema
